TGM3 (Homo sapiens): relations recorded in curated interaction databases

TGM3 interacts with ADH1C (BioGRID) [PMID 33961781]; ADIPOR2 (BioGRID) [PMID 35993436]; AGPAT1 (BioGRID) [PMID 33961781]; ALDH3A1 (BioGRID) [PMID 33961781]; AMTN (BioGRID) [PMID 33961781]; ANXA2 (BioGRID) [PMID 24981860]; ANXA9 (BioGRID) [PMID 33961781]; APIP (BioGRID) [PMID 33961781]; APTX (BioGRID) [PMID 33961781]; ARAF (IntAct/BioGRID) [PMID 31980649]; ARG1 (BioGRID) [PMID 24981860]; ARHGEF40 (IntAct/BioGRID) [PMID 32203420]; ASCL1 (BioGRID) [PMID 33961781]; ATF2 (BIND) [PMID 15546613]; ATG12 (IntAct) [PMID 17353931]; ATP6AP2 (BioGRID) [PMID 33961781]; BIRC3 (BioGRID) [PMID 30948266]; BLMH (BioGRID) [PMID 24981860]; BPHL (BioGRID) [PMID 33961781]; BTRC (BioGRID) [PMID 37689310]; C18orf21 (BioGRID) [PMID 33961781]; C1orf35 (BioGRID) [PMID 33961781]; CALML5 (HPRD) [PMID 10777582]; CAPZA2 (BioGRID) [PMID 33961781]; CASP14 (BioGRID) [PMID 24981860].
TGM3 interacts with CCAT1 (BioGRID) [PMID 34431227]; CCDC103 (IntAct/BioGRID) [PMID 28514442]; CCDC51 (IntAct/BioGRID) [PMID 26186194, 28514442, 33961781]; CCNC (BioGRID) [PMID 33961781]; CCNF (BioGRID) [PMID 36114006]; CCP110 (IntAct) [PMID 35709258]; CCR1 (BioGRID) [PMID 33961781]; CD274 (BioGRID) [PMID 32941674]; CDK15 (IntAct/BioGRID) [PMID 28514442]; CFAP298 (BioGRID) [PMID 26186194, 33961781]; CFTR (IntAct/BioGRID) [PMID 26618866]; CORO1C (BioGRID) [PMID 33961781]; CREBBP (BIND) [PMID 15616580]; CSGALNACT1 (BioGRID) [PMID 33961781]; CUL4A (BioGRID) [PMID 32235678]; CYLD (BioGRID) [PMID 27591049]; DDX39B (BioGRID) [PMID 32989256]; DDX3X (BioGRID) [PMID 34445801]; DOCK8 (IntAct/BioGRID) [PMID 32203420]; DSC1 (BioGRID) [PMID 24981860]; DSG1 (BioGRID) [PMID 24981860]; DSP (BioGRID) [PMID 24981860]; DUX4 (BioGRID) [PMID 26816005]; DYNC1I2 (BioGRID) [PMID 28718761]; E2F1 (BIND) [PMID 10766737, 11799067].
TGM3 interacts with E2F2 (BIND) [PMID 10766737]; E2F3 (BIND) [PMID 10766737]; E2F4 (BIND) [PMID 10766737, 11799067, 15525513, 15782160]; E2F6 (IntAct/BioGRID) [PMID 27705803, 33961781]; ELP3 (BIND) [PMID 15616580]; ERBB2 (BIND) [PMID 15380516]; FANCD2 (BioGRID) [PMID 31180492]; FANCG (BioGRID) [PMID 33961781]; FBXL4 (IntAct/BioGRID) [PMID 28514442, 33961781]; FBXW7 (BioGRID) [PMID 29408378]; FHIP2B (IntAct) [PMID 34882091]; FLG (BioGRID) [PMID 24981860]; FLG2 (BioGRID) [PMID 24981860]; FMR1 (IntAct) [PMID 32525608]; FNDC5 (BioGRID) [PMID 33961781]; FTH1 (IntAct/BioGRID) [PMID 28514442, 33961781]; GABARAPL2 (IntAct) [PMID 20562859]; GALNT9 (BioGRID) [PMID 33961781]; GFER (BioGRID) [PMID 33961781]; GGCT (BioGRID) [PMID 24981860]; GOT1 (BioGRID) [PMID 33961781]; GSDMA (BioGRID) [PMID 24981860]; GUCY1A1 (BioGRID) [PMID 33961781]; H3-3A (BIND) [PMID 15616580]; H3-3B (BIND) [PMID 15616580].
TGM3 interacts with HDAC6 (BioGRID) [PMID 29278704]; HEXIM1 (BioGRID) [PMID 29845934]; HMGB1 (IntAct/BioGRID) [PMID 31694235]; HSPA8 (BioGRID) [PMID 32687490]; IFI35 (BIND) [PMID 15380516]; IFNA4 (BioGRID) [PMID 33961781]; IFT88 (IntAct) [PMID 27173435]; INPP5A (BioGRID) [PMID 33961781]; JUN (BIND) [PMID 15546613]; KDELR2 (BioGRID) [PMID 33961781]; KIF14 (BioGRID) [PMID 31586073]; KIR3DS1 (BioGRID) [PMID 26186194]; KPLCE (BioGRID) [PMID 24981860]; KPRP (BioGRID) [PMID 24981860]; LIG4 (BioGRID) [PMID 22990118]; LOXL2 (BioGRID) [PMID 31409639]; LRRK2 (IntAct) [PMID 31046837]; MALAT1 (BioGRID) [PMID 28973437]; MAP1LC3B (IntAct) [PMID 20562859]; MAU2 (BioGRID) [PMID 31010829]; MBNL1 (BioGRID) [PMID 33961781]; MCM2 (BioGRID) [PMID 25963833]; MCM5 (BioGRID) [PMID 25963833]; MOGAT3 (BioGRID) [PMID 33961781]; MYC (BioGRID) [PMID 29467282].
TGM3 interacts with MYCBPAP (BioGRID) [PMID 33961781]; NCAPD3 (IntAct) [PMID 29028794]; NCBP2 (IntAct) [PMID 32960270]; NEDD4 (IntAct/BioGRID) [PMID 24981860]; NF2 (BioGRID) [PMID 26549023]; NLRP7 (BioGRID) [PMID 33838681]; NTRK1 (BioGRID) [PMID 25921289]; ODF2 (IntAct) [PMID 35709258]; ORMDL3 (BioGRID) [PMID 33961781]; PEMT (BioGRID) [PMID 33961781]; PHAF1 (IntAct/BioGRID) [PMID 26186194, 28514442, 33961781]; PHF11 (BioGRID) [PMID 33961781]; PHF8 (BioGRID) [PMID 33961781]; PIGT (BioGRID) [PMID 33961781]; PINK1 (BioGRID) [PMID 31300519]; PKP1 (BioGRID) [PMID 24981860]; PLD5 (BioGRID) [PMID 33961781]; PODXL (BioGRID) [PMID 30407695]; POLR2A (BIND) [PMID 15899964]; POLR2L (BioGRID) [PMID 33961781]; PPME1 (IntAct/BioGRID) [PMID 28514442, 33961781]; PPP2R2B (BioGRID) [PMID 33961781]; PRAG1 (BioGRID) [PMID 36736316]; PRKAB1 (IntAct/BioGRID) [PMID 20562859]; PRKN (BioGRID) [PMID 24244333].
TGM3 interacts with PRSS16 (BioGRID) [PMID 33961781]; PTDSS1 (BioGRID) [PMID 33961781]; RANBP9 (BioGRID) [PMID 34383978]; RBL2 (BIND) [PMID 10766737, 15525513]; RHBDD1 (BioGRID) [PMID 33961781]; RHEB (BioGRID) [PMID 33961781]; RND1 (BioGRID) [PMID 31871319]; RNF38 (BioGRID) [PMID 35568845]; RNF8 (BioGRID) [PMID 35831895]; RPS19BP1 (BioGRID) [PMID 33961781]; SARAF (BioGRID) [PMID 33961781]; SERPINB12 (BioGRID) [PMID 24981860]; SETD7 (IntAct/BioGRID) [PMID 24981860]; SIRT7 (BioGRID) [PMID 22586326]; SLX4 (IntAct) [PMID 19596235]; SMARCA4 (BIND) [PMID 15616580]; SRRT (BioGRID) [PMID 33961781]; SSUH2 (BioGRID) [PMID 33961781]; STK11 (BioGRID) [PMID 33961781]; STK4 (IntAct) [PMID 23386615]; STX17 (BioGRID) [PMID 33961781]; TAF1 (BIND) [PMID 15899964]; TAF15 (BioGRID) [PMID 29884807]; TBC1D22B (IntAct/BioGRID) [PMID 28514442, 33961781]; THAP10 (BioGRID) [PMID 33961781].
TGM3 interacts with THAP4 (BioGRID) [PMID 33961781]; TP53 (BioGRID) [PMID 32807901]; TRIM37 (BioGRID) [PMID 32908313]; TRPC4AP (BioGRID) [PMID 37689310]; TYMSOS (BioGRID) [PMID 33961781]; UBQLN2 (BioGRID) [PMID 30442662]; UCHL5 (BioGRID) [PMID 21800051]; USP32P2 (BioGRID) [PMID 19615732]; USP53 (IntAct/BioGRID) [PMID 19615732]; VWA3B (BioGRID) [PMID 33961781]; WWOX (BioGRID) [PMID 24550385]; WWP2 (BioGRID) [PMID 25071155]; ZBTB1 (BioGRID) [PMID 24657165]; ZC3HC1 (BioGRID) [PMID 33961781]; ZDHHC19 (BioGRID) [PMID 33961781]; ZNF224 (BioGRID) [PMID 33961781]; ZNF598 (BioGRID) [PMID 28685749]; ZRANB1 (BioGRID) [PMID 35944360]; ZUP1 (BioGRID) [PMID 29563501].